# ZNF710 (zinc finger protein 710)

Organism: Homo sapiens
Source: ChEA3 tissue library, heart
Content: genes co-expressed with the factor in samples of this tissue

Co-expressed genes (300):
ZNF629, FHOD3, MROH1, RHOBTB2, PDPK1, CPT2, JRK, CROCCP2, CLCN6, CSPG4P11, SDHAP1, DIS3L2, FAM151A, CSPG4P10, VWA7, SRGAP3, ARIH2, ZNF536, ZBED1, OPLAH, DISC1, KIAA1614, NEURL4, RP11-252A24.2, SYNM,
SLC68A1, CLUHP3, EIF4ENIF1, NUDT3, SCIMP, ABHD11, VPS51, BEND3P3, NUMA1, CICP14, MLEC, RAP1GAP2, SPECC1L-ADORA2A, ZFAT, PDPR, TIRAP, AKAP13, ERVMER34-1, METTL17, HNRNPCP7, UHRF2P1, LRRC36, ZNF550, PHKA2, ST7,
SLC22A20P, SLC38A3, PKD2L2, AP000347.2, RBFA, SLC44A3-AS1, NINJ2, GFOD3P, NUTM2D, GRIP2, ZRANB1, CERS6, GBGT1, AP000304.12, BPHL, ZNF154, RP11-308D16.2, CSPG4, CSPG4P13, CCDC200, DET1, CARINH, SPTBN5, ABCB4, L3MBTL2,
BRI3BP, POLR1HASP, SENP8, CD38, FAM153B, RP11-1280N14.3, ZNF174, CTXND1, CATSPERB, RP11-18B3.2, UBE2L2, LAP3, JAKMIP3, RPL23AP32, UBE2Q2P1, POLDIP2, LRP4, MBL1P, ZPR1P1, PGCKA1, SIGLEC11, NUTM2B, SVIL2P, SLC24A4, ARK2N,
GUCY2C, RBBP4P1, AC010980.2, RP5-867C24.1, GPR132, BEAN1, AF011889.5, CCDC32, FAM178B, CTD-3088G3.8, BX004987.1, POMT1, SLC25A34, DFFB, C6orf47, SLX4, USP10, RASA4CP, ZC3H10, MRPS2, NFATC3, RP11-504P24.3, RIOX1, RCL1, KRT18P31,
KRT18P60, ITPRID1, RP11-568K15.1, MAPKBP1, AC025335.1, SLC71A3P, HNRNPCP6, RP11-345P4.6, SLC47A1, CCDC150P1, OAS1, KIAA0040, ADAMTS7P4, RP11-574E24.3, L3MBTL1, RP13-33H18.1, PINK1, GBP5, MUC20, TCP10L, NUTM2A, RP11-141C7.2, TTC36, PRR4, CD33,
SEC16B, CTB-167G5.6, CHST12, RP11-381O7.3, IQANK1, ZNF718, UBE2Q2P2, PDXDC1, RP11-231C14.6, IQSEC3, ACTG1P10, FER1L6, AGAP4, SMIM8, ZNF512, DCP1A, SCN1A, GUSBP2, RP11-507M3.1, ZSWIM8, ADAM20P1, RSU1P3, VPS11, AC007283.4, MCM3AP,
GPS2, AP4B1, STRIP1, FLRT1, SPAAR, ZNF101P2, RP11-236F9.2, IFT38, PDPK2P, ZNF316, PARGP1, BMS1P4, TRIOBP, GPR162, FAM135B, VDAC1P8, LRRC77P, AC006116.20, HSD17B13, PDXDC2P, HAPSTR1, PA2G4P4, BMS1P2, ZNF337, RP11-104G3.2,
PRKG1, LMLN, BAHD1, ABHD16A, FOXN3, SMIM10L2B, PARG, AC156455.2, BPIFB1, SNX18P3, RP11-250H24.2, MPEG1, RP11-795F19.5, ANKRD20A3P, VXN, TBC1D26, TIMM23B, CC2D2B, ZNF518A, ADAM20, KCNJ13, FAM182B, INSL6, RPL23AP53, KIZ,
GLUD1P3, PIK3R6, SYNJ2BP, ZNF19, SUGT1, RP11-307N16.6, GANC, LINC00674, CASP8AP2, IL2RA, RP11-478C6.2, LRRC74BNL, GUSBP1, ANKRD20A1, NYAP2, ING5, RP1-283E3.4, RRN3P3, AGAP9, NUDT7, RP11-111F5.5, YTHDF3, BMS1P17, ZNF839P1, RP3-461F17.3,
BEND3P1, GHRL, LRRD1, RHBDL2, ACKR5, RHEX, RPL23AP34, GPR79P, AC213203.1, RAB28P5, RPL23AP64, FXYD2, HSD3BP5, NAA60, RSPH10B, LRRC37A6P, RP11-177B4.1, UGT2B15, CIBAR1, HCG27, ZFP41, AC009120.3, SHQ1, SLC25A18, TRAF3IP3,
CCL3, ENPP7P1, RP4-631H13.6, VPS52, AC002429.5, SPDYE2B, ZFP92, ZNRF2P2, OR7E47P, RRN3P2, SELENON, STON1-GTF2A1L, RP11-466F5.6, HMGN2P46, SIGLEC16, SHISAL2A, Z97634.3, SUGT1P3, RP1-274L7.4, NOL12, ATP13A5, RCAN3, CTD-2666L21.1, KIF28P, SYNJ2BP-COX16
